Organism: Pseudomonas aeruginosa PAO1
Source: Gene Ontology annotations
Aspect: biological process
Evidence codes: IEA electronic annotation

Genes annotated directly (1):
- glgB (1,4-alpha-glucan branching protein GlgB): involved in, IEA

Further genes annotated to more specific terms (10):
- bglX (beta-glucosidase)
- glgP (glycogen phosphorylase)
- mdoH (glucosyltransferase MdoH)
- ndvB (glycosyl transferase)
- PA1356 (hypothetical protein)
- PA2151 (alpha-1,4-glucan:maltose-1-phosphate maltosyltransferase)
- PA2160 (glycosyl hydrolase)
- PA2162 (malto-oligosyltrehalose synthase)
- PA2165 (glycogen synthase)
- PA5078

GO term: glucan metabolic process
The chemical reactions and pathways involving glucans, polysaccharides consisting only of glucose residues.
Identifier: GO:0044042
Synonyms: glucan metabolism
Parent terms: is a polysaccharide metabolic process
Child terms with annotated genes: glycogen metabolic process (4); glucan biosynthetic process (6); glucan catabolic process (4); xyloglucan metabolic process (1); alpha-glucan metabolic process (2); beta-glucan metabolic process (3)
